# KIN001-111

Organism: Homo sapiens
Source: KEA3, KinomeScan library
Content: kinases bound by a drug in KINOMEscan assays

Kinases bound (121):
LATS2, MERTK, TEC, MAP3K20, STK26, ABL1, MYO3A, M4K1, CDC42BPA, PTK6, CDC42BPG, MAP4K2, CSNK1D, MK03, ULK1, MAP3K4, TGFBR1, AURKA, PGFRA, EGFR, STK36, RET, RIPK2, TNK2, FRK,
FYN, PKN2, LCK, TNNI3K, NEK2, MAP3K3, AURKB, TIE1, VGFR1, SRMS, CSK, DCLK3, BMX, RPS6KA2, FES, MAP3K10, ANKK1, CSF1R, MP2K3, STK35, SLC12A7, CDK8, BLK, MAP4K4, HCK,
ERBB2, BRSK2, MAP3K11, MAPK7, AMPK, BTK, STK3, LIMK1, DDR1, MP2K1, NUAK2, BRAF, ROS1, NLK, MST1, BRSK1, LIMK2, M4K3, MET, CDK19, TXK, MK01, CSNK1E, MAP4K5, AURKC,
KPCD1, SLK, KIT, EPHA8, CAMK1, MYO3B, ABL2, MP2K6, PGFRB, MP2K4, LYN, ULK3, CDK16, ROCK2, AXL, FER, RAF1, SRC, ERBB4, STK10, TYK2, ULK2, MELK, TESK1, STK38L,
MAP3K9, MP2K2, SIK1, STK24, YES1, PAK5, TNK1, TEK, PAK3, PAK1, FGR, CHEK2, EPHA1, M3K12, TNIK, RPS6KA1, TYRO3, LATS1, CIT, CDC42BPB, PAK4
